# bBAF complex (GO:0140092)

Organism: Mus musculus
Source: miEAA, GO Annotations indirect mature

microRNAs (34):
mmu-miR-181b-5p mmu-miR-324-3p mmu-miR-466a-5p mmu-miR-9-5p mmu-miR-466i-3p mmu-miR-1198-5p mmu-miR-377-3p mmu-miR-34a-5p mmu-miR-206-3p mmu-miR-466p-5p mmu-miR-136-5p mmu-miR-466f-3p mmu-miR-181c-5p mmu-miR-223-3p mmu-miR-466l-5p mmu-miR-181d-5p mmu-miR-362-3p mmu-miR-466d-5p mmu-miR-346-5p mmu-miR-511-3p mmu-miR-543-3p mmu-miR-329-3p mmu-miR-124-3p mmu-miR-466e-5p mmu-miR-30e-5p
mmu-miR-1a-3p mmu-miR-19b-3p mmu-miR-466i-5p mmu-miR-7b-5p mmu-miR-142a-3p mmu-miR-181a-5p mmu-miR-466k mmu-miR-340-5p mmu-miR-1187
